# Esr2 (estrogen receptor 2 (beta))

Organism: Mus musculus
Source: TFLink, small-scale evidence

Targets (18):
- Abca1 (ATP-binding cassette, sub-family A member 1): inferred by curator [TRED]; PMID 17202159
- Akt1 (Akt serine/threonine kinase 1): inferred by curator [TRRUST]; PMID 19211725, 29087512
- Ar (androgen receptor): inferred by curator [TRRUST]; PMID 11751267, 29087512
- Bcl2 (B cell leukemia/lymphoma 2): chromatin immunoprecipitation assay, inferred by curator [GTRD, TRRUST]; PMID 19211725, 29087512, 27924024
- Bmp2 (bone morphogenetic protein 2): inferred by curator [TRRUST]; PMID 12511606, 29087512
- Casp3 (caspase 3): chromatin immunoprecipitation assay, inferred by curator [GTRD, TRRUST]; PMID 19211725, 29087512, 27924024
- Casp8 (caspase 8): inferred by curator [TRRUST]; PMID 19211725, 29087512
- Igf1r (insulin-like growth factor I receptor): inferred by curator [TRRUST]; PMID 11751267, 29087512
- Mapk1 (mitogen-activated protein kinase 1): chromatin immunoprecipitation assay, inferred by curator [GTRD, TRRUST]; PMID 19211725, 29087512, 27924024
- Mapk3 (mitogen-activated protein kinase 3): chromatin immunoprecipitation assay, inferred by curator [GTRD, TRRUST]; PMID 19211725, 29087512, 27924024
- Mapk8 (mitogen-activated protein kinase 8): chromatin immunoprecipitation assay, inferred by curator [GTRD, TRRUST]; PMID 19211725, 29087512, 27924024
- Nell2 (NEL-like 2): inferred by curator [TRRUST]; PMID 20538601, 29087512
- Pparg (peroxisome proliferator activated receptor gamma): inferred by curator [TRRUST]; PMID 15068509, 29087512, 12421816
- Ptgds (prostaglandin D2 synthase (brain)): chromatin immunoprecipitation assay, inferred by curator [GTRD, TRRUST]; PMID 29087512, 27924024, 12829806
- Ptgs1 (prostaglandin-endoperoxide synthase 1): chromatin immunoprecipitation assay, inferred by curator [GTRD, TRRUST]; PMID 29087512, 15705965, 27924024
- Slc2a4 (solute carrier family 2 (facilitated glucose transporter), member 4): inferred by curator [TRRUST]; PMID 16423895, 19366879, 29087512
- Stat5a (signal transducer and activator of transcription 5A): chromatin immunoprecipitation assay, inferred by curator [GTRD, TRRUST]; PMID 29087512, 27924024, 11682624
- Vegfa (vascular endothelial growth factor A): chromatin immunoprecipitation assay, inferred by curator [GTRD, TRRUST]; PMID 29087512, 18497067, 27924024
